Organism: Homo sapiens
Source: Harmonizome dataset Pathway Commons Protein-Protein Interactions
Set type: interacting protein
Association: protein-protein associations from low-throughput or high-throughput protein-protein interaction data
Measurement: association by data aggregation

Genes (3):
- SPAG5 (sperm associated antigen 5)
- SSX2IP (SSX family member 2 interacting protein)
- UBC (ubiquitin C)

Gene set: ZFYVE26
zinc finger, FYVE domain containing 26. This gene encodes a protein which contains a FYVE zinc finger binding domain. The presence of this domain is thought to target these proteins to membrane lipids through interaction with phospholipids in the membrane. Mutations in this gene are associated with autosomal recessive spastic paraplegia-15. [provided by RefSeq, Oct 2008] (NCBI Entrez Gene Database, 23503)
Link: http://www.ncbi.nlm.nih.gov/gene/23503
